Disease: Oculodentodigital Dysplasia, Autosomal Recessive
Species: Rattus norvegicus
Database: Rat Genome Database disease ontology annotations
Identifier: DOID:9004641
Synonyms: oculodentodigital dysplasia, autosomal recessive; oculodentoosseous dysplasia, autosomal recessive; oculodentoosseous dysplasia, recessive; ODDD, autosomal recessive; ODOD, autosomal recessive
Parent terms: is a oculodentodigital dysplasia; is a microphthalmia; is a dental enamel hypoplasia; is a Facial Asymmetry
Evidence codes: ISO sequence orthology

Genes annotated directly (2):
- Col11a2 (collagen type XI alpha 2 chain): ISO from ClinVar PMID:25741868
- Gja1 (gap junction protein, alpha 1): ISO from CTD; ISO from OMIM; ISO from ClinVar PMID:11470490
